# modification of morphology or physiology of other organism

Organism: Homo sapiens
Source: miEAA, miRPathDB GO Biological process mature

microRNAs (18):
hsa-let-7a-2-3p, hsa-let-7g-3p, hsa-miR-125a-5p, hsa-miR-139-5p, hsa-miR-144-3p, hsa-miR-181b-5p, hsa-miR-194-5p, hsa-miR-196a-5p, hsa-miR-206, hsa-miR-29b-3p, hsa-miR-34a-5p, hsa-miR-3617-5p, hsa-miR-4720-3p, hsa-miR-4804-3p, hsa-miR-574-3p, hsa-miR-615-3p, hsa-miR-641, hsa-miR-9-5p
